# patterning of blood vessels

Organism: Homo sapiens
Source: Harmonizome dataset GO Biological Process Annotations 2015
Set type: biological process

The process that regulates the coordinated growth and sprouting of blood vessels giving rise to the organized vascular system. (Gene Ontology, GO_0001569)

Genes (34):
PITX2, ENG, ACVR1, SRF, NFATC3, NRARP, EDN1, STK4, SFRP2, CXCL12, FGF8, CTNNB1, GNA13, COL4A1, SHH, NOTCH4, GBX2, LEF1, FOXC2, DLL4, FLT1, NRP1, NFATC4, GDF2, TGFBR2,
PLXND1, VEGFA, SEMA5A, SEMA3E, TBX20, CXCR4, IHH, EDNRA, RBM15

Link: http://amigo.geneontology.org/amigo/term/GO:0001569
